positive regulation of cation channel activity
Homo sapiens, Harmonizome dataset GO Biological Process Annotations 2015

Any process that activates or increases the frequency, rate or extent of cation channel activity. (Gene Ontology, GO_2001259)

Link: http://amigo.geneontology.org/amigo/term/GO:2001259
Set type: biological process

Genes (27):
ADRB1, AKAP6, ANK2, ASIC2, CRACR2A, CTSS, GAL, GALR2, GSTM2, GSTO1, HAP1, HTT, IKBKB, JPH2, KCNJ11, NEDD4L, NKX2-5, NOS1AP, NPPA, PKD2, PLCG2, RNF207, RYR2, S100A1, STIM1,
STIM2, TRDN
